TTC4 (Homo sapiens): relations recorded in curated interaction databases

TTC4 interacts with ACAD11 (IntAct/BioGRID) [PMID 25036637]; ACAD9 (BioGRID) [PMID 35831314]; ACTR1A (BioGRID) [PMID 34079125]; AHSA1 (IntAct/BioGRID) [PMID 25036637]; AMBRA1 (BioGRID) [PMID 37689310]; APPL1 (BioGRID) [PMID 22863883]; ASXL2 (BioGRID) [PMID 33995658]; AURKA (BioGRID) [PMID 26186194]; BTBD2 (BioGRID) [PMID 33961781]; CAPZA1 (BioGRID) [PMID 35831314]; CAPZB (BioGRID) [PMID 35271311, 35831314]; CCDC6 (BioGRID) [PMID 35384245]; CDC37 (IntAct/BioGRID) [PMID 25036637]; CDC37L1 (IntAct/BioGRID) [PMID 25036637]; CDC6 (IntAct) [PMID 18320024]; CFTR (IntAct) [PMID 36012204]; CHAMP1 (BioGRID) [PMID 22939629]; CHORDC1 (IntAct/BioGRID) [PMID 25036637, 28514442]; CSDE1 (BioGRID) [PMID 35831314]; CTPS1 (BioGRID) [PMID 26344197]; CUL4A (BioGRID) [PMID 30945288]; DCAF11 (BioGRID) [PMID 37689310]; DCAF12 (BioGRID) [PMID 37689310]; DCAF4 (BioGRID) [PMID 37689310]; DCAF6 (BioGRID) [PMID 37689310].
TTC4 interacts with DDI2 (BioGRID) [PMID 26344197]; DET1 (BioGRID) [PMID 37689310]; DIAPH1 (BioGRID) [PMID 26344197]; DLD (IntAct/BioGRID) [PMID 29128334]; EDRF1 (IntAct/BioGRID) [PMID 25036637, 26186194, 28514442, 33961781]; EGLN3 (BioGRID) [PMID 26972000]; EIF4B (BioGRID) [PMID 35831314]; EP300 (BioGRID) [PMID 33742100]; EPB41L5 (BioGRID) [PMID 33961781]; FAM120C (BioGRID) [PMID 29395067]; FBXO32 (BioGRID) [PMID 33462405]; FBXO6 (BioGRID) [PMID 22268729]; FBXW5 (BioGRID) [PMID 37689310]; FGFR3 (IntAct/BioGRID) [PMID 35384245]; FKBP5 (IntAct/BioGRID) [PMID 25036637, 35271311]; GCC2 (IntAct/BioGRID) [PMID 26186194, 28514442, 33961781]; GFRA1 (BioGRID) [PMID 35831314]; GIP (BioGRID) [PMID 33961781]; GLE1 (BioGRID) [PMID 29395067]; GNB2 (BioGRID) [PMID 37689310]; GNS (BioGRID) [PMID 35831314]; GRK6 (IntAct/BioGRID) [PMID 32707033]; HAT1 (BioGRID) [PMID 26344197]; HDAC1 (BioGRID) [PMID 35831314]; HDLBP (BioGRID) [PMID 22939629].
TTC4 interacts with HGH1 (IntAct/BioGRID) [PMID 22863883, 25036637, 26186194, 28514442]; HGS (BioGRID) [PMID 22863883]; HLA-A (IntAct) [PMID 34591642]; HPS5 (BioGRID) [PMID 33961781]; HSCB (IntAct/BioGRID) [PMID 28380382]; HSP90AA1 (IntAct/BioGRID) [PMID 19875381, 21360678, 25036637]; HSP90AB1 (IntAct/BioGRID) [PMID 18320024, 25036637]; HSP90AB3P (IntAct/BioGRID) [PMID 26186194, 28514442, 33961781]; HSPA4L (BioGRID) [PMID 26344197]; HSPA8 (IntAct) [PMID 18320024]; IMPDH2 (BioGRID) [PMID 35831314]; KAT6A (BioGRID) [PMID 33995658]; LCK (BioGRID) [PMID 34079125]; LMAN1 (BioGRID) [PMID 34079125]; LRRK2 (IntAct) [PMID 31046837]; MAX (BIND) [PMID 12808131]; MFN2 (BioGRID) [PMID 32877691]; MTRF1L (BioGRID) [PMID 33961781]; MYC (BIND) [PMID 12808131]; NAA10 (BioGRID) [PMID 35831314]; NEK8 (IntAct/BioGRID) [PMID 26638075]; NOX5 (IntAct/BioGRID) [PMID 28514442, 33961781]; NPHP4 (IntAct/BioGRID) [PMID 26638075]; NRAS (BioGRID) [PMID 30639242]; OBI1 (BioGRID) [PMID 17353931].
TTC4 interacts with OGT (BioGRID) [PMID 32994395]; PCID2 (BioGRID) [PMID 26344197]; PCM1 (BioGRID) [PMID 35384245]; PLEKHA4 (BioGRID) [PMID 31091453]; PRKN (BioGRID) [PMID 35256949]; PTGES3 (BioGRID) [PMID 33961781]; RECQL4 (BioGRID) [PMID 29229926]; RELCH (BioGRID) [PMID 22863883]; RET (IntAct/BioGRID) [PMID 35384245]; RPS20 (BioGRID) [PMID 35831314]; RUFY1 (BioGRID) [PMID 36282215]; RXFP4 (IntAct/BioGRID) [PMID 28298427]; S100A9 (BioGRID) [PMID 33961781]; SAC3D1 (BioGRID) [PMID 26344197]; SERPINB13 (IntAct/BioGRID) [PMID 28514442, 33961781]; SF3A3 (BioGRID) [PMID 22939629]; SLC27A6 (IntAct/BioGRID) [PMID 28514442, 33961781]; SLK (BioGRID) [PMID 22863883]; SNAPC3 (IntAct/BioGRID) [PMID 32296183]; SRSF2 (BioGRID) [PMID 33961781]; STK26 (BioGRID) [PMID 26344197]; TAF1 (BIND) [PMID 12808131]; TAF6 (BioGRID) [PMID 35831314]; TBK1 (IntAct) [PMID 29251827]; TCOF1 (IntAct) [PMID 17353931].
TTC4 interacts with TDG (BioGRID) [PMID 35831314]; TLE2 (BioGRID) [PMID 37689310]; TLN2 (BioGRID) [PMID 26344197]; TMOD4 (IntAct/BioGRID) [PMID 25036637]; TRIM25 (BioGRID) [PMID 29117863]; TRIM56 (BioGRID) [PMID 29395067]; TRIM67 (BioGRID) [PMID 36215168]; TRIP13 (BioGRID) [PMID 26344197]; TRMT6 (BioGRID) [PMID 26344197]; TRPC4AP (BioGRID) [PMID 37689310]; TSN (BioGRID) [PMID 22939629]; TUBA1A (IntAct/BioGRID) [PMID 29568061]; TUBA4A (BioGRID) [PMID 34079125]; TULP3 (BioGRID) [PMID 33187986]; TXLNG (BioGRID) [PMID 22939629]; UBE2S (BioGRID) [PMID 22939629]; UBE4B (BioGRID) [PMID 26344197]; UPF1 (BioGRID) [PMID 26344197]; VCP (BioGRID) [PMID 23383273]; VPS26A (BioGRID) [PMID 22939629, 26344197]; VPS29 (BioGRID) [PMID 22939629, 26344197]; VPS35 (BioGRID) [PMID 22939629, 26344197]; VPS36 (BioGRID) [PMID 22939629]; WDR82 (BioGRID) [PMID 37689310]; WDTC1 (BioGRID) [PMID 37689310].
TTC4 interacts with WSB2 (BioGRID) [PMID 37689310]; WWOX (BioGRID) [PMID 30619736].